Organism: Homo sapiens
Source: Enrichr library Jensen TISSUES
Set type: genes or proteins expressed in a tissue or cell type
Resource: http://tissues.jensenlab.org/

Genes (9):
- EZR (ezrin)
- KCNE2 (potassium voltage-gated channel subfamily E regulatory subunit 2)
- LASP1 (LIM and SH3 protein 1)
- RAB11A (RAB11A, member RAS oncogene family)
- RAB25 (RAB25, member RAS oncogene family)
- SLC26A7 (solute carrier family 26 member 7)
- TPO (thyroid peroxidase)
- TRIM50 (tripartite motif containing 50)
- TRIM74 (tripartite motif containing 74)

Gene set: Oxyntic_cell
